Compound: CLOBETASOL
Species: Homo sapiens
Database: DGIdb

Targets (4):
- ANXA1 (annexin A1): TEND
- NR3C1 (nuclear receptor subfamily 3 group C member 1): TdgClinicalTrial
- AR (androgen receptor): DTC
- PLA2G1B (phospholipase A2 group IB): TTD
